Organism: Homo sapiens
Source: DisGeNET, all sources
Class: Disease or Syndrome

Score 0.1 to 0.3 (3):
MEN1, AIP, CDH23

Score below 0.1, mostly text-mined (10):
APC, IFI27, PSMD9, TXN, ZNRD2, DCTN6, TMED7, TICAM2, TMED7-TICAM2, H3P23

Disease: Fourth cranial nerve paresis
UMLS: C0271375
